# linear skin defects with multiple congenital anomalies 2

Organism: Homo sapiens
Source: Rat Genome Database disease ontology annotations
Evidence codes: IAGP association of genotype and phenotype

A linear skin defects with multiple congenital anomalies characterized by linear skin defects, microcephaly, facial dysmorphism, and other congenital anomalies that has material basis in heterozygous mutation in the COX7B gene on chromosome Xq21.1.

Genes annotated directly (1):
- COX7B (cytochrome c oxidase subunit 7B): IAGP from OMIM; IAGP from ClinVar PMID:23122588; IAGP from ClinVar PMID:25741868; 1 more

Identifier: DOID:0111877
Synonyms: APLCC; COX7B-RELATED CONDITION; LSDMCA2; reticulolinear aplasia cutis congenita with microcephaly, facial dysmorphism, and other congenital anomalies
Parent terms: is a X-linked dominant disease; is a MLS syndrome; is a microcephaly; is a ectodermal dysplasia; is a Craniofacial Abnormalities
